Organism: Homo sapiens
Source: ChEA3, Enrichr query co-occurrence library
Content: the 300 genes that most often appear with the factor in gene lists submitted for enrichment analysis

Co-occurring genes (299):
NCOA3, EGR1, ZNF83, LCOR, ZNF611, ZNF160, ZNF28, ZNF468, ZNF91, ZNF808, ZNF528, ZNF493, ZNF845, ZNF43, ZNF253, ZNF350, ZNF347, PXDN, AURKB, ZNF320, ZNF600, ZNF737, ZNF816, HOOK2, ZNF85,
ZNF813, EFNA2, ZNF117, ZNF480, SAMD9, ZNF675, POPDC1, ZNF440, COLEC11, ZNF765, BHLHE40, ZNF260, SLC2A3, ZNF254, ARID5B, ZNF429, ZNF615, FEM1C, ZNF93, JAG1, ZNF529, THBS1, ZNF136, AHR, PDPK1,
ZNF606, MELTF, SGK1, ZNF708, ZNF610, HHAT, LRIG1, ZNF226, ZNF227, ZNF224, ZNF486, ZNF844, RGS2, ZNF100, ARRDC4, CEMIP2, ZNF566, ZNF417, SLFN5, SMIM29, ZNF506, ZNF525, ZNF681, SGK3, ZNF234,
CDKN1A, BMPR2, FGFR1, DDIT4, SERPINB8, PGM2L1, IFIT3, ZNF141, ZNF680, ZNF551, ZNF776, CHD9, TP53INP1, ZNF880, GDF15, BIRC3, ID2, ZNF567, ZNF613, ZNF614, DLEC1, TNFAIP3, ZNF419, ZNF430, DUSP5,
ZNF585A, MGAT4A, TXNIP, RHOB, ZNF107, ZNF766, ATF3, MYLIP, ZNF331, ZFP14, KLF6, DST, ZFP30, ZNF420, ZNF780B, ZNF415, NEDD9, CELSR1, NEURL1, ZNF585B, CDK6, MEF2C, ZNF616, ZNF302, ZNF649,
ZNF268, PTP4A3, BTG2, FOS, HOOK1, ARHGAP42, ZNF264, ATOSA, IRS2, FOXO3, CYP1B1, ZNF441, ZNF345, ID1, PAG1, ZNF92, ZNF439, PIGU, ATM, AHNAK, EFNB2, ZNF45, ZNF577, SESN3, TCF7L2,
ZKSCAN1, NABP1, CFLAR, POLR1B, ZFP28, PIK3R1, ZNF665, ZNF773, ZNF568, ZNF273, AKAP13, ZNF84, ZNF426, CCND1, PGF, RNF141, ZNF14, ZNF432, ZNF267, ZNF518A, ZNF841, PHF3, CHD6, ZBTB20, ZNF431,
KLF12, PDE4DIP, PLEKHA1, ANKRD11, GNPDA1, BBX, ZNF627, ZNF470, JUN, FAT1, ENC1, MYC, ZNF256, CCNT2, DCLRE1C, ABCA1, POLR1G, KLHL24, ANXA1, ZNF772, ZNF544, ZNF721, CHAF1B, CTDSP2, SAMHD1,
SLC7A11, N4BP2L2, RORA, LPP, ANKRD12, KLF7, PRKCSH, VPS13C, BRCA1, VCAN, SRCAP, CDC42EP3, ZNF626, ZNF573, ZNF682, ZNF137P, DMTF1, FZD9, SORL1, SLC38A1, ITGB8, HMGCS1, ZNF678, LIFR, PLPPR3,
ID3, PHLDA1, ARRDC3, F2RL1, ZNF180, DENND1B, ASPM, BAZ2B, PRNP, IFI44, OAS3, IGF1R, ZFP82, XRN1, MYO10, CRIM1, HSPA1A, SORBS1, ZNF548, ZNF138, ZNF700, NR3C1, SP100, STAT1, MEIS2,
TRAF3, PRSS23, MAML2, CLK4, NRIP1, RNF213, ZNF443, FANCA, PTPRE, PTGS2, TTC14, MTUS1, CSRNP1, PDE4D, MYCBP2, OXR1, RSRP1, ZNF761, ZNF404, CD44, FOXO1, KLF4, CREB5, SLC7A5, SOCS2,
DDIT3, WSB1, MBNL2, GATD3, IL6R, H2BC5, PMEPA1, MDM4, PCDHB16, G2E3, GOLGB1, EPAS1, IER3, ZNF578, ZNF471, ZNF879, ZNF850, RO60, DHX8, CAV1, SYTL2, NFAT5, ZBTB38, BTG1

Transcription factor: ZNF701 (zinc finger protein 701)
